# Xeroderma Pigmentosum, Complementation Group D

Organism: Homo sapiens
Source: Enrichr library DisGeNET
Set type: genes associated with a disease
Resource: https://www.disgenet.org

Genes (53):
- AHR (aryl hydrocarbon receptor)
- APEX1 (apurinic/apyrimidinic endodeoxyribonuclease 1)
- APOBEC3B (apolipoprotein B mRNA editing enzyme catalytic subunit 3B)
- BAG1 (BAG cochaperone 1)
- CDA (cytidine deaminase)
- CIAO2B (cytosolic iron-sulfur assembly component 2B)
- EGFR (epidermal growth factor receptor)
- ERCC1 (ERCC excision repair 1, endonuclease non-catalytic subunit)
- ERCC2 (ERCC excision repair 2, TFIIH core complex helicase subunit)
- ERCC3 (ERCC excision repair 3, TFIIH core complex helicase subunit)
- ERCC6 (ERCC excision repair 6, chromatin remodeling factor)
- GSTK1 (glutathione S-transferase kappa 1)
- GSTM1 (glutathione S-transferase mu 1)
- GSTP1 (glutathione S-transferase pi 1)
- GSTT1 (glutathione S-transferase theta 1)
- GTF2H1 (general transcription factor IIH subunit 1)
- GTF2H2 (general transcription factor IIH subunit 2)
- GTF2H3 (general transcription factor IIH subunit 3)
- GTF2H4 (general transcription factor IIH subunit 4)
- GTF2H5 (general transcription factor IIH subunit 5)
- HPGDS (hematopoietic prostaglandin D synthase)
- ICAM1 (intercellular adhesion molecule 1)
- MMS19 (MMS19 cytosolic iron-sulfur assembly component)
- MNAT1 (MNAT1 component of CDK activating kinase)
- MTHFR (methylenetetrahydrofolate reductase)
- MTRR (5-methyltetrahydrofolate-homocysteine methyltransferase reductase)
- OGG1 (8-oxoguanine DNA glycosylase)
- PDIK1L (PDLIM1 interacting kinase 1 like)
- PEA15 (proliferation and apoptosis adaptor protein 15)
- PGBD3 (piggyBac transposable element derived 3)
- RAD51 (RAD51 recombinase)
- RRM1 (ribonucleotide reductase catalytic subunit M1)
- SIRT1 (sirtuin 1)
- SLC35A2 (solute carrier family 35 member A2)
- SLCO6A1 (solute carrier organic anion transporter family member 6A1)
- TP53 (tumor protein p53)
- TSLIG1 (tRNA splicing ligase complex subunit 1)
- TYMS (thymidylate synthetase)
- UGGT1 (UDP-glucose glycoprotein glucosyltransferase 1)
- UGT1A (UDP glucuronosyltransferase family 1 member A complex locus)
- UGT1A1 (UDP glucuronosyltransferase family 1 member A1)
- UGT1A10 (UDP glucuronosyltransferase family 1 member A10)
- UGT1A3 (UDP glucuronosyltransferase family 1 member A3)
- UGT1A4 (UDP glucuronosyltransferase family 1 member A4)
- UGT1A5 (UDP glucuronosyltransferase family 1 member A5)
- UGT1A6 (UDP glucuronosyltransferase family 1 member A6)
- UGT1A7 (UDP glucuronosyltransferase family 1 member A7)
- UGT1A8 (UDP glucuronosyltransferase family 1 member A8)
- UGT1A9 (UDP glucuronosyltransferase family 1 member A9)
- XRCC1 (X-ray repair cross complementing 1)
- XRCC3 (X-ray repair cross complementing 3)
- XRCC4 (X-ray repair cross complementing 4)
- XRCC6P5 (X-ray repair cross complementing 6 pseudogene 5)
